GO term: aminophospholipid translocation
Species: Bos taurus
Database: Gene Ontology annotations
Description: The movement of an aminophospholipid molecule from one leaflet of a membrane bilayer to the opposite leaflet.
Identifier: GO:0140331
Parent terms: is a aminophospholipid transport; is a phospholipid translocation
Aspect: biological process
Evidence codes: IDA direct assay; IEA electronic annotation; ISS sequence or structural similarity

Genes annotated directly (5):
- ATP8A2 (ATPase, aminophospholipid transporter, class I, type 8A, member 2): involved in, IDA PMID:24706822; IDA PMID:26592152; IDA PMID:31371510
- ATP8B1 (ATPase phospholipid transporting 8B1): involved in, IEA
- CDC50B (cell division cycle 50 P4-ATPase accessory subunit B): involved in, IEA
- ATP8A1 (ATPase phospholipid transporting 8A1): involved in, IEA; ISS
- ATP11A (ATPase phospholipid transporting 11A): involved in, IEA
